Organism: Drosophila melanogaster
Source: FlyBase metabolic pathways

Members (26):
GAA1 PGAP1 PGAP2 PGAP3 PGAP5 PIG-A PIG-B PIG-C PIG-F PIG-G PIG-H PIG-K PIG-L PIG-M PIG-N PIG-O PIG-P PIG-Q PIG-S PIG-T PIG-U PIG-V PIG-Wa PIG-Wb PIG-X
PIG-Z

Pathway: Gpi-anchor protein biosynthesis (GPIANB)
Identifier: FBgg0002150
Parent terms: subgroup of Glycoconjugate metabolism (GLYCJM)
